# Stomach_Nakamura09_28genes

Organism: Homo sapiens
Source: GeneSigDB
Tissue: Stomach
Study organism: Human
Platform: Clontech_Atlas_13K
Source paper: PMID 19881313, Table1a1

Table 1. Genes Related to the Sensitivity to MTX (methotrexate)

Genes (27):
NPM1, TEAD4, MAN2B1, GPD1, KDELR2, UBE2C, PLK1, GNAI2, ENTPD2, CAPN1, RPS6KB1, RPS9, GSTA1, RASA1, NAP1L1, RAB28, SERPINF2, PFKP, PCBP1, CNBP, FURIN, SERPINB10, POLR2H, SARS1, EIF4EBP1,
HSD17B1, GLA
